Set: Pseudotumor
Species: Homo sapiens
Database: Harmonizome dataset DisGeNET Gene-Disease Associations
Link: https://www.disgenet.org/browser/0/1/0/C0033844
Set type: disease
Association: gene-disease associations curated from genetic association studies
Measurement: genetic association by data aggregation from genome-wide association and other genetic association studies

Genes (11):
- KRAS (KRas proto-oncogene, GTPase)
- SLA2 (Src like adaptor 2)
- PGD (phosphogluconate dehydrogenase)
- RHAG (Rh associated glycoprotein)
- TSHR (thyroid stimulating hormone receptor)
- TP53 (tumor protein p53)
- MARS1 (methionyl-tRNA synthetase 1)
- ALK (ALK receptor tyrosine kinase)
- CD163 (CD163 molecule)
- USP6 (ubiquitin specific peptidase 6)
- MOG (myelin oligodendrocyte glycoprotein)
